# Lipodystrophy

Organism: Homo sapiens
Source: Harmonizome dataset DISEASES Curated Gene-Disease Association Evidence Scores 2025
Set type: disease
Association: gene-disease associations by integrating evidence from manual literature curation
Measurement: association by literature curation

Genes (13):
ADRA2A, LIPE, LMNA, PPARG, CIDEC, PLIN1, AKT2, KCNJ6, AGPAT2, PCYT1A, CAV1, BSCL2, CAVIN1
